Organism: Mus musculus
Source: Gene Ontology annotations
Aspect: biological process
Evidence codes: IBA biological aspect of ancestor; IEA electronic annotation; IMP mutant phenotype; ISO sequence orthology; TAS traceable author statement

Genes annotated directly (11):
- Flt1 (FMS-like tyrosine kinase 1): involved in, ISO
- Chrm3 (cholinergic receptor, muscarinic 3, cardiac): involved in, IBA
- Tnni3 (troponin I, cardiac 3): involved in, ISO; IEA
- Chrm2 (cholinergic receptor, muscarinic 2, cardiac): involved in, IBA; ISO
- Chrna3 (cholinergic receptor, nicotinic, alpha polypeptide 3): acts upstream of or within, IMP (regulates smooth muscle contraction) PMID:10318955; IMP (regulates smooth muscle contraction) PMID:10771006
- P2rx1 (purinergic receptor P2X, ligand-gated ion channel, 1): acts upstream of or within, IMP (regulates smooth muscle contraction) PMID:10638758; IMP (regulates smooth muscle contraction) PMID:11570704
- Atp1a2 (ATPase, Na+/K+ transporting, alpha 2 polypeptide): acts upstream of or within, IMP (regulates smooth muscle contraction) PMID:14627611
- Chrnb4 (cholinergic receptor, nicotinic, beta polypeptide 4): acts upstream of or within, IMP (regulates smooth muscle contraction) PMID:10771006
- Cav1 (caveolin 1, caveolae protein): acts upstream of or within, IMP (regulates smooth muscle contraction) PMID:16782699; IMP (regulates smooth muscle contraction) PMID:17098833
- Shc1 (src homology 2 domain-containing transforming protein C1): involved in, ISO
- Cald1 (caldesmon 1): acts upstream of or within, TAS PMID:2909534

Genes annotated directly: involved in, IEA (5):
Adra2a, Adra2b, Nmu, Adra2c, Adrb2

Further genes annotated to more specific terms (60):
- Rgs2 (regulator of G-protein signaling 2)
- Ptgs2 (prostaglandin-endoperoxide synthase 2)
- Tacr2 (tachykinin receptor 2)
- Ins1 (insulin I)
- Kit (Kit proto-oncogene receptor tyrosine kinase)
- Dock4 (dedicator of cytokinesis 4)
- Adrb1 (adrenergic receptor, beta 1)
- Calhm5 (calcium homeostasis modulator family member 5)
- Edn1 (endothelin 1)
- Ada (adenosine deaminase)
- Calca (calcitonin/calcitonin-related polypeptide, alpha)
- Gucy1a1 (guanylate cyclase 1, soluble, alpha 1)
- Edn3 (endothelin 3)
- Tacr3 (tachykinin receptor 3)
- Oxt (oxytocin)
- Tacr1 (tachykinin receptor 1)
- Adora2b (adenosine A2b receptor)
- Ghsr (growth hormone secretagogue receptor)
- Htr7 (5-hydroxytryptamine (serotonin) receptor 7)
- Prkg1 (protein kinase, cGMP-dependent, type I)
- Myocd (myocardin)
- Adrb3 (adrenergic receptor, beta 3)
- Oxgr1 (oxoglutarate (alpha-ketoglutarate) receptor 1)
- Map2k1 (mitogen-activated protein kinase kinase 1)
- Calcrl (calcitonin receptor-like)
- Adra1a (adrenergic receptor, alpha 1a)
- Arhgap42 (Rho GTPase activating protein 42)
- Tbxa2r (thromboxane A2 receptor)
- Ptger3 (prostaglandin E receptor 3 (subtype EP3))
- Cttn (cortactin)
- Ghrl (ghrelin)
- Abat (4-aminobutyrate aminotransferase)
- Setd3 (SET domain containing 3)
- Rhoa (ras homolog family member A)
- Stub1 (STIP1 homology and U-Box containing protein 1)
- Sphk1 (sphingosine kinase 1)
- Dock5 (dedicator of cytokinesis 5)
- Itga2 (integrin alpha 2)
- Pawr (pro-apoptotic WT1 regulator)
- Ptafr (platelet-activating factor receptor)
- Ptgs1 (prostaglandin-endoperoxide synthase 1)
- Lck (lck proto-oncogene, Src family tyrosine kinase)
- Ptger4 (prostaglandin E receptor 4 (subtype EP4))
- C3 (complement component 3)
- Mylk (myosin, light polypeptide kinase)
- Edn2 (endothelin 2)
- Srf (serum response factor)
- Prok2 (prokineticin 2)
- Sod1 (superoxide dismutase 1, soluble)
- Atp2b1 (ATPase, Ca++ transporting, plasma membrane 1)
- Ptger2 (prostaglandin E receptor 2 (subtype EP2))
- Npnt (nephronectin)
- Spx (spexin hormone)
- Ins2 (insulin II)
- Kcnma1 (potassium large conductance calcium-activated channel, subfamily M, alpha member 1)
- Irag1 (inositol 1,4,5-triphosphate receptor associated 1)
- Oxtr (oxytocin receptor)
- Zdhhc21 (zinc finger, DHHC domain containing 21)
- Gper1 (G protein-coupled estrogen receptor 1)
- F2r (coagulation factor II thrombin receptor)

GO term: regulation of smooth muscle contraction
Any process that modulates the frequency, rate or extent of smooth muscle contraction.
Identifier: GO:0006940
Parent terms: is a regulation of muscle contraction
Regulates: regulates smooth muscle contraction
Child terms with annotated genes: regulation of vascular associated smooth muscle contraction (16); regulation of hindgut contraction (3); negative regulation of smooth muscle contraction (25); positive regulation of smooth muscle contraction (37); regulation of uterine smooth muscle contraction (12); regulation of gastro-intestinal system smooth muscle contraction (9)
